# primary angle-closure glaucoma

Organism: Mus musculus
Source: Alliance of Genome Resources disease annotations
Evidence codes: IEA electronic annotation

An angle-closure glaucoma characterized by closure of the anterior chamber angle by an intrinsic defect such that aqueous outflow is blocked and the intraocular pressure becomes inappropriately elevated leading to optic nerve damage and visual field loss. Primary angle-closure glaucoma has symptom progressive peripheral vision loss, decreased vision, and pain, redness, and headache in acute cases. Primary angle closure glaucoma can be caused by anatomically narrow angle, defects in the trabecular meshwork, and iris abnormalities. Primary angle-closure glaucoma has a strong genetic component.

Associated genes (4):
- Acvr1 (activin A receptor, type 1): implicated via orthology, IEA based on ACVR1 (Hsa)
- Anapc2 (anaphase promoting complex subunit 2): marker via orthology, IEA based on ANAPC2 (Hsa)
- Col18a1 (collagen, type XVIII, alpha 1): implicated via orthology, IEA based on COL18A1 (Hsa)
- Myrf (myelin regulatory factor): implicated via orthology, IEA based on MYRF (Hsa)

Identifier: DOID:1405
Synonyms: HEREDITARY GLAUCOMA, PRIMARY CLOSED-ANGLE; PCAG; primary closed-angle glaucoma
Parent terms: is a angle-closure glaucoma
